EFEMP2 (Homo sapiens): relations recorded in MSigDB transcription factor motif sets

EFEMP2 has its expression controlled by EGR1; EGR2; EGR3; EGR4; GCM1; GTF3A; MAZ; NR1H4; SP1; SPZ1; TFCP2; ZIC1; ZIC3.